GO term: actomyosin contractile ring assembly
Species: Canis lupus familiaris
Database: Gene Ontology annotations
Description: The process of assembly of a ring composed of actin, myosin, and associated proteins that will function in cytokinesis.
Identifier: GO:0000915
Synonyms: contractile ring assembly; cytokinesis, actomyosin contractile ring assembly
Parent terms: is a assembly of actomyosin apparatus involved in cytokinesis; is a actomyosin contractile ring organization
Child terms with annotated genes: mitotic actomyosin contractile ring assembly (3); actomyosin contractile ring assembly actin filament organization (4)
Aspect: biological process
Evidence codes: IBA biological aspect of ancestor; IEA electronic annotation

Genes annotated directly (3):
- RTKN (rhotekin): involved in, IBA; IEA
- ANLN (anillin, actin binding protein): involved in, IBA; IEA
- RACGAP1 (Rac GTPase activating protein 1): involved in, IEA

Further genes annotated to more specific terms (4):
IQGAP1, IQGAP2, IQGAP3, PLEC
